Disease: congenital nongoitrous hypothyroidism 6
Species: Xenopus laevis
Database: Alliance of Genome Resources disease annotations
Description: A congenital hypothyroidism that has material basis in heterozygous mutation in the THRA gene on chromosome 17q21.1.
Identifier: DOID:0070128
Synonyms: CHNG6; THRA-related condition
Parent terms: is a autosomal dominant disease; is a Congenital Nongoitrous Hypothyroidism
Evidence codes: IEA electronic annotation

Associated genes (2):
- thra.L (thyroid hormone receptor alpha L homeolog): implicated via orthology, IEA based on THRA (Hsa)
- thra.S (thyroid hormone receptor alpha S homeolog): implicated via orthology, IEA based on THRA (Hsa)
